# mmu-miR-130a-3p

Organism: Mus musculus
Source: RegNetwork

Targets (823):
Fam13a, Ptprd, Vps29, Zc3h15, Sis, Adcy2, Ier3ip1, Dcbld2, Ccny, Numa1, Epc1, Ephb4, Lrp12, Rictor, BC057022, Fam120c, Cep170, Skida1, Sgms1, Lrrd1, Pip4p1, Acvr2a, Ankra2, Pld2, Jade1,
Nrbf2, Hprt1, Gca, Mex3d, Tiam2, Smad2, Phip, Mier1, Runx1t1, Qtman, Ube2d3, Zbtb7a, Lrp2, Usp33, Cisd1, Stxbp5, Zhx1, Spty2d1, Tbca, Miga2, Btg3, Hnrnpm, Clock, Smarcd2, Zfp704,
Acvr1, Adam12, Lonrf1, Arhgef12, Gpatch8, Tubgcp3, Ube4b, Hnrnph1, Rhebl1, Csnk2a1, Dicer1, Phf3, Tmem50b, Snap25, Nhsl2, Atrx, Casd1, Slc4a7, Mreg, Osbpl11, Hoxa5, Dcp2, Zfp365, Ubl3, Jakmip1,
Rnf38, Pparg, Lamp2, Slc24a2, Sos2, Trp53inp1, Isx, Vps37b, Mapk1, Tgfbr1, Atp11a, Tent5b, Epc2, Spata9, Atl3, Kmt5b, Fstl5, Chmp3, Arhgap21, Cfl2, Nbea, Zfp784, Mpped2, Mllt10, Dnm2,
Csf1, Ncoa6, Bmp5, Ppp2r5e, Zeb2, Fermt2, Lcor, Usp38, Relch, Trim37, Tnfsf8, Mup1, Bex4, Rc3h2, Hlf, Stc1, Mnt, Hif1a, Cript, Prr5l, Lrrtm2, Cep120, Xrcc4, Chst1, Zfp148,
Fcho2, Ppp6r1, Clcn5, Rnf216, Has3, Pfkfb3, Zbtb4, Psd3, Pdgfra, Naa50, Hadhb, Dgke, Dll1, Acbd3, Katnbl1, Csn1s2b, Rbfox2, Klhdc8a, Clasp2, Nap1l3, Arhgef7, Tbc1d12, Atg14, Dnal1, Cdc14a,
Ankrd12, Ino80, Spen, Neurod1, Rwdd2a, Piga, C1galt1, Mier3, Frmd6, Myo5a, Elk3, Kbtbd8, Sp1, Apcdd1, Arfip1, Fut9, Jph3, Tmem151b, Srsf2, Hs3st1, Dmtn, Ptpn14, Rchy1, Hes7, Runx2,
Hc, Arl6ip1, Aak1, Zfp113, Spock1, Btbd3, Zfp652, Suv39h1, Bmpr1b, Rimklb, Trim3, Syt2, Psap, Heg1, Srgap1, Spats1, Socs6, Zfhx3, Slf2, Grb10, Abraxas2, Npat, Cds1, Clcn3, Brwd1,
Mindy1, Nlrp4c, Anapc5, Zfyve26, Ttc39a, Ldaf1, Rnase2a, Foxf2, Rnf146, Sash1, Phaf1, Mapre3, Mup4, Nol4, Ubn2, Fgd4, Il6st, Trim2, Pxk, Dock3, Cpeb1, Mapre1, A630012P03Rik, Usp47, Osbpl6,
Nckap5, Lin28a, Selenoi, Camta1, Hivep1, Ankrd28, Sox5, Usp48, Pwwp2a, Tnf, Cxxc4, Npepl1, Lrig1, Tgfbr2, Sirt7, Tia1, Slc35f3, Ro60, Vsig10, E2f2, Ptgfrn, Kit, Garem1, Nr6a1, Coq9,
Tanc2, Usp24, Macir, Ddx6, Prr14l, Mgst3, Tnpo1, Pcnx1, Snx27, Psd, Jarid2, Timp2, Togaram1, Acer2, Kcnj10, Akap7, Chic1, Alkal2, Mup2, Mat2b, Cic, Wnt2b, Klhl20, Igf2bp1, Hecw2,
Adamts18, Ccdc85a, Srsf7, Taf4b, Hbs1l, Spopl, Zmat3, Mb21d2, Med15, Ulk3, Pea15a, Sh3d19, Hsd11b1, Trpc6, Tnrc6b, Sbno1, Arhgap24, Phf12, Mafb, Phactr2, Megf11, Gda, Etl4, Hivep2, Med12l,
Plcb1, Smad5, Tcea1, Optc, Cracd, Hacd3, Spire1, Stk39, Stk38l, Ccdc88a, Cenpq, Fam43a, Bnip2, Mark3, Uba2, Mturn, Rfx7, Tnfrsf1b, Aff1, Itpr1, Ttc39b, Rab1, Nek9, Nfic, Mfsd2a,
Tfcp2l1, Etv5, Cbfb, Qser1, Zfp217, Ago1, Rmnd5a, Barhl2, Afg3l2, Arid4b, Ralbp1, Acsl4, Tvp23a, Ube2d1, Taok1, Rap2c, Slc25a32, Wdr47, Naca, Mfsd6, Endod1, Stard13, Rassf6, Maf, Itsn2,
Col19a1, Plaa, Nrarp, Snx2, Zbtb18, Sel1l3, Acbd5, Itga9, Ldlrad4, Adcy7, Rnpepl1, Jcad, Erc1, Hnrnpdl, F13b, Gpcpd1, Peli1, Dennd1a, Thsd7a, Scrt1, Tgfb2, Prelid3b, Nova1, Ar, Tardbp,
Abcb7, Creb1, Mbnl2, Skp1, Qki, Syt1, Asxl2, Rsbn1l, Trpc4, Zcchc14, Abhd3, Ptpn22, Cd200r1, Stim2, Rnf145, Rab34, Ankib1, Dctn6, Fzd4, Mynn, Rtca, Slc8a1, Acvr1c, Mtmr12, St18,
Nrp2, Reps2, Bcl2l11, Poldip2, Ift57, Kcna1, Gap43, Fubp1, Atrn, Map2k1, Rbm33, Btaf1, Zfp91, Pdk4, Zfp410, Cst9, Rab5a, Rbsn, Acp7, Map3k8, Emx2, Nup35, Calu, Arx, Ikzf5,
Sulf1, Znrf1, Rmdn2, Ddx4, Vmp1, Znrf3, Gatad2b, Ulk2, Sema4c, Myom2, Blcap, Adamts20, Zfp282, Baz2a, Arhgap12, Memo1, Mtm1, Adam23, Tyw2, Spata2, Atxn1, Ppp2r1b, Ccar2, Cltc, Pip4p2,
Rtn1, Cnr1, Ythdf2, Slmap, Scaf11, Dsc2, Mllt6, Rnf125, Lrrk1, Mbnl3, Szrd1, Tcf4, Ccnl2, Snip1, Sybu, Enpp5, Bptf, Atg16l1, Mbnl1, Gadd45a, Sik1, Mup11, Zfpm2, Eogt, Taf4,
Fbxo48, Mup20, Nacc2, Scrg1, Cenpo, Nptx1, Lonrf3, St8sia5, Ppp1r2, Tob2, Setd7, Abca1, Ubxn2b, Atp9b, Stk11ip, Uts2b, Smoc1, Prkaa1, Hoxa3, Fmr1, Gm7334, Rab14, Ppm1d, Kmt2c, Zfp800,
Cnot7, Kcna4, Nfib, Meox2, Myl12b, Erbin, 2310057M21Rik, Usp8, Noct, Dpysl2, Cenpc1, Pate14, Gabrb2, Itpk1, Cnih1, Bach2, Kdm7a, Elp3, Snph, Tmem9b, Eif4e2, Ucp3, Trps1, Inhbb, Caprin2,
Ptp4a1, Map4k4, Esm1, Samd1, Phf20, Papss1, Map4, Zfp275, Crppa, Map3k12, Esrrg, Stox2, Pcf11, Sec61a1, Wnt1, Txnip, Wdr1, C2cd5, Cspg5, Ppp6r3, BC065397, Mlxipl, Golt1b, Pmepa1, Pou4f1,
Lcorl, Pafah1b1, Tesk2, Fastk, Rapgef4, Tbcel, Fosl2, Ubc, Otud4, Neurog1, Csmd1, Irf1, Fam20b, Ndel1, Hdac2, Itpkb, BC048403, Vegfd, Ikzf4, Grm7, Acyp2, Ugt8a, Sall3, Gnpnat1, Mphosph9,
Tsc1, Btf3l4, Zfp367, Robo1, Ago4, Nhlh2, Birc6, Slain1, Rasd1, Btbd7, S1pr1, Laptm4a, Rab12, Rai2, Habp4, Arl8b, Fndc4, Ube2d2a, Fam53b, Klf6, Zeb1, Dennd4c, Naa30, Slc36a3, Eps15,
Zkscan8, Bckdk, Zbtb44, Zscan18, Sox21, Cxcl13, Zfc3h1, Mtcl1, Dennd10, Irx3, Ankrd29, Nfia, Ipcef1, Hao1, Picalm, Ankrd44, Adcy1, Atp2b2, Flot2, Patl1, Map3k9, Atp6v1b2, Cd69, Akap10, Mapk10,
Stam, Akap1, Tnrc6a, Ldb2, Cdk19, Ccna2, Btg1, Nav1, Usp32, Samtor, Ube2n, Cdh11, Lnpep, St8sia3, Mmgt1, Ddx49, Ereg, B230219D22Rik, Ddhd2, R3hdm1, Scn8a, Tmem63b, Bmpr2, Tpp1, Pde1a,
Elavl2, Calm2, Kpnb1, Rybp, Cadm2, Cnot4, Sub1, Xlr, Rab5b, Stimate, Rpa2, Sphk2, E2f7, Arfgef1, Llgl2, B4galt5, Cblb, Rab30, Mid1ip1, Nptn, Jtb, Robo2, Fbxo28, Lgalsl, Lrp4,
Tspoap1, Ak4, Insyn2b, Snx7, Stx6, Myt1l, Vcf1, Ccdc126, Miga1, Csnk1g1, Ppp1r9a, B3galnt1, Vps37a, Cnot2, Wasl, Spart, Sgcb, Pten, Scml4, Mtmr4, Ptprg, BC003266, Mup3, Sephs2, Tsg101,
Nfatc3, Nwd2, Tnfsf11, Zbtb7b, Mrps30, Kdm2a, Acsl1, Thbs3, Taf9b, Dcun1d3, Cnep1r1, Ddx46, Mup5, Cabs1, Runx3, Arhgap1, Prnp, Tbl1xr1, Tmc5, Ralgps2, Trp63, Chd9, Zmym2, Zic3, Has1,
Nr2c2ap, Htr5a, Canx, Nrg1, Sowahb, Tbc1d8, Gfod1, Ubap2l, Rgma, Dip2a, Pik3cb, Cmpk1, Efnb2, Gja1, Tmem178, Ott, Maml1, Appl1, Spry4, Cntn4, Agfg1, Myt1, Sh3gl2, Lipa, Mdfic,
Mlec, Hbp1, Abcc5, Daam1, Eda, G3bp2, Map3k14, Edem1, Sh2d3c, Susd6, Cluh, Gse1, Tspyl2, Rnf2, Nsd3, Lclat1, Rlim, Rer1, Ms4a4b, Limd2, Rab11b, Hs3st5, Dlc1, Nsd1, Dsel,
Itpripl2, Spdl1, Arrdc3, Mecp2, Cyld, Pik3ip1, Bcl11a, Tnrc6c, Nudt10, St6galnac3, Kmt2a, Bahd1, Snx5, Mybl1, Tdrd7, Srsf11, Ldhb, Slc9a6, Nf1, Cadps, Hoxb3, Myb, Dpp4, Rbbp8, Lrrc41,
Rab9b, Pitpnm2, Otx2, Lrch1, Ptprm, Btbd10, Mtf1, Kcnq2, Bmx, Dynll2, Slc6a5, Hrk, Rnf180, Socs5, Ugcg, Syncrip, Arap2, Smoc2, Armcx1, Lrp8, Impdh1, Rspry1, Arid5a
